# NSC57670

Organism: Homo sapiens
Source: Probes & Drugs

Targets (12):
- ALDH1A1 (aldehyde dehydrogenase 1 family member A1): biochemical pActivity 6.45
- MEN1 (menin 1): biochemical pActivity 4.75
- FBXO3 (F-box protein 3): biochemical pActivity 4.75
- LMNA (lamin A/C): biochemical pActivity 5.1
- POLB (DNA polymerase beta): biochemical pActivity 4.25
- KDM4E (lysine demethylase 4E): biochemical pActivity 4.8
- TGR: biochemical pActivity 5.65
- KMT2A (lysine methyltransferase 2A): biochemical pActivity 4.75
- RORC (RAR related orphan receptor C): biochemical pActivity 4.45
- NPSR1 (neuropeptide S receptor 1): biochemical pActivity 5.0
- MAPT (microtubule associated protein tau): biochemical pActivity 4.7
- FFP: biochemical pActivity 4.95
